Organism: Homo sapiens
Source: HGNC gene groups

Members (7):
ZFAND6, ZFAND3, ZFAND5, TNFAIP3, OTUD7A, OTUD7B, RABGEF1

Gene group: Zinc fingers A20-type
This gene group represents genes encoding proteins with the zinc finger domain found in TNFAIP3, also known as A20. TNFAIP3 is an inhibitor of cell death that inhibits NF-kappaB activation via the tumour necrosis factor receptor associated factor pathway. The zinc finger domains appear to mediate self-association in TNFAIP3. These fingers also mediate IL-1-induced NF-kappa B activation. References: PMID:25302364.
Identifier: HGNC group 2285
Parent terms: subgroup of Zinc fingers
